Relations of Homo sapiens C4orf50 in MSigDB transcription factor motif sets, through Pathway Commons

C4orf50 has its expression controlled by GATA1; TCF3.